Organism: Homo sapiens
Source: miEAA, miRPathDB GO Biological process mature

microRNAs (3):
- hsa-miR-145-5p
- hsa-miR-4254
- hsa-miR-92a-3p

microRNA set: positive regulation of protein homodimerization activity
